Organism: Homo sapiens
Source: Probes & Drugs

Targets (11):
- CSNK1D (casein kinase 1 delta): inhibitor; biochemical pActivity 7.08
- CDK9 (cyclin dependent kinase 9): inhibitor; biochemical pActivity 5.89
- RIOK2 (RIO kinase 2): inhibitor; biochemical pActivity 6.98
- AGPS (alkylglycerone phosphate synthase): inhibitor; biochemical pActivity 5.68
- CDKL5 (cyclin dependent kinase like 5): inhibitor; biochemical pActivity 7.4
- CDK4 (cyclin dependent kinase 4): biochemical pActivity 5.5
- STK26 (serine/threonine kinase 26): inhibitor; biochemical pActivity 5.86
- RAB14 (RAB14, member RAS oncogene family): inhibitor; biochemical pActivity 5.68
- CSNK1A1 (casein kinase 1 alpha 1): inhibitor; biochemical pActivity 5.82
- GSK3B (glycogen synthase kinase 3 beta): biochemical pActivity 4.5
- CSNK1E (casein kinase 1 epsilon): inhibitor; biochemical pActivity 6.93

Compound: GW683109X
